# MDM2

Organism: Homo sapiens
Source: Harmonizome dataset MSigDB Cancer Gene Co-expression Modules
Set type: co-expressed gene
Association: gene-gene associations by co-expression of genes across collections of microarray samples
Measurement: gene expression by microarray or RNA-seq

MDM2 proto-oncogene, E3 ubiquitin protein ligase. This gene encodes a nuclear-localized E3 ubiquitin ligase. The encoded protein can promote tumor formation by targeting tumor suppressor proteins, such as p53, for proteasomal degradation. This gene is itself transcriptionally-regulated by p53. Overexpression or amplification of this locus is detected in a variety of different cancers. There is a pseudogene for this gene on chromosome 2. Alternative splicing results in a multitude of transcript variants, many of which may be expressed only in tumor cells. [provided by RefSeq, Jun 2013] (NCBI Entrez Gene Database, 4193)

Genes (281):
ABCB1, ABCB10, ABCB9, ABCC8, ABO, ADAM20, ADAMTSL3, ADCY3, ADCYAP1, AKAP3, AMMECR1, AOC4P, APOBEC1, AQP7, ARFGEF2, ARL3, ATF2, ATF6B, ATP10B, ATP2B2, ATP4B, ATP6V0A2, ATP8B1, ATXN3, BARX2,
BCL2L11, BMP10, BNIP1, BRCA1, BRD4, BRINP3, C1orf216, CACNA2D1, CADM4, CALN1, CAMK4, CASP10, CCL16, CCR3, CD3E, CDC73, CDKL5, CDR1, CEP162, CFH, CLCN3, CLOCK, CMKLR2, CNTN6, COL14A1,
COL19A1, COL8A1, COLGALT2, COQ7, COX6A2, CPB2, CPEB3, CRHR1, CSRP3, CTRL, CTSB, CXCL5, CYP11A1, CYP2E1, CYP4F2, DBT, DDI2, DGCR5, DKFZP434C153, DMD, DMPK, DNAJC16, DNAJC22, DPT, DRC3,
DRD1, ECM2, EDIL3, ELAVL2, ELOVL6, EPHB2, ERC1, ERCC4, EXOC4, F2RL1, FAM153B, FAS, FBXL4, FGF18, FGF2, FLJ16124, FLT1, FNTB, FOSL1, FSHR, FZD5, GABRB2, GCA, GCM1, GJB5,
GLE1, GLRA3, GMPR, GNG4, GPLD1, GPR15, GPR171, GPR18, GPR19, GRIK1, GRIK5, GUCY2C, GUCY2F, H3C6, HCRTR2, HNF1A, HOXC11, HOXD4, HSD3B2, HTR1E, IFNA1, IFNA14, IFNW1, IGKV7-3, IL11RA,
IL16, IL4, IL5, IL7, IPO9, ITGBL1, ITIH3, IVL, JADE3, JRKL, KCNA5, KLRC4, KNG1, KRR1, KRT1, KRT2, KRT33A, KRT33B, KRT34, KRT86, LECT2, LGI1, LILRA1, LILRA4, LPGAT1,
MAGEA8, MAGEA9, MAGI1, MAP2, MAP2K6, MAP2K7, MC5R, MDM2, MFN1, MINDY2, MLLT10, MON2, MPZL1, MPZL2, MSH3, MSL3, MYH2, MYOZ3, MYT1, NCKIPSD, NEB, NFAT5, NHEJ1, NOS2, NOVA1,
NPAS2, NPFF, NR1I2, NR3C2, NTNG2, NXPE3, OR2B6, P2RY10, PART1, PAX6, PAX7, PAX9, PAXIP1, PCM1, PDE10A, PDE6A, PGM3, PHF10, PHLDB1, PHOX2B, PLA2R1, PLEKHB1, PLPPR4, POLR1HASP, POLR2K,
POLR3F, POU6F1, POU6F2, PPP1R12B, PPP1R1A, PPP2R5B, PRKCA, PRPS1L1, PSD, PSG1, PTPRB, PTPRR, PTPRS, PVR, R3HCC1L, RAD51D, RB1CC1, RBBP7, RBMS3, RBMXL1, RNF24, ROR2, RORB, RPS6KA5, RREB1,
RXRG, RYR3, S100A5, SERPINA4, SIM2, SIX6, SLC15A1, SLC16A5, SLC17A1, SLC17A3, SLC22A6, SLC2A1, SLC33A1, SLC46A3, SLC4A3, SLC4A8, SLC6A2, SOAT2, SPA17, SPAG11B, SRPK3, ST8SIA1, STAC, STAG1, SULT4A1,
SUPT3H, SYT5, TACC2, TANC2, TBX19, TBX5, TBXT, TENM4, TFDP2, TMEM26, TNFRSF25, TNK1, TRIM24, TRIO, TSPAN2, TSSK2, TTTY1, UBE4B, ULK2, VKORC1, WBP4, ZBTB14, ZBTB40, ZNF132, ZNF134,
ZNF141, ZNF157, ZNF200, ZNF202, ZNF266, ZSCAN26

Link: http://www.broadinstitute.org/gsea/msigdb/cards/MORF_MDM2
